Organism: Homo sapiens
Source: Harmonizome dataset HMDB Metabolites of Enzymes
Set type: metabolite
Association: protein-metabolite associations by manual literature curation
Measurement: association by literature curation

Genes (34):
- CPT1A (carnitine palmitoyltransferase 1A)
- MOGAT2 (monoacylglycerol O-acyltransferase 2)
- LIPA (lipase A, lysosomal acid type)
- LIPF (lipase F, gastric type)
- CPT2 (carnitine palmitoyltransferase 2)
- CEL (carboxyl ester lipase)
- LPL (lipoprotein lipase)
- APOE (apolipoprotein E)
- APOA4 (apolipoprotein A4)
- LIPC (lipase C, hepatic type)
- APOA5 (apolipoprotein A5)
- DGAT1 (diacylglycerol O-acyltransferase 1)
- PLB1 (phospholipase B1)
- APOB (apolipoprotein B)
- DGAT2 (diacylglycerol O-acyltransferase 2)
- MGLL (monoglyceride lipase)
- LIPG (lipase G, endothelial type)
- PNPLA4 (patatin like domain 4, phospholipase and triacylglycerol lipase)
- P4HB (prolyl 4-hydroxylase subunit beta)
- SLC27A1 (solute carrier family 27 member 1)
- PNLIPRP1 (pancreatic lipase related protein 1)
- MOGAT1 (monoacylglycerol O-acyltransferase 1)
- CD36 (CD36 molecule (CD36 blood group))
- PNLIPRP2 (pancreatic lipase related protein 2 (gene/pseudogene))
- CETP (cholesteryl ester transfer protein)
- PNLIP (pancreatic lipase)
- LIPE (lipase E, hormone sensitive type)
- CPT1B (carnitine palmitoyltransferase 1B)
- PNPLA3 (patatin like domain 3, 1-acylglycerol-3-phosphate O-acyltransferase)
- CES1 (carboxylesterase 1)
- MOGAT3 (monoacylglycerol O-acyltransferase 3)
- APOC3 (apolipoprotein C3)
- APOA1 (apolipoprotein A1)
- MTTP (microsomal triglyceride transfer protein)

Set: TG(18:2(9Z,12Z)/20:3(5Z,8Z,11Z)/20:5(5Z,8Z,11Z,14Z,17Z))
Link: http://www.hmdb.ca/metabolites/HMDB52587
